Organism: Mus musculus
Source: miEAA, miRPathDB GO Biological process mature

microRNAs (6):
mmu-miR-125b-2-3p, mmu-miR-151-5p, mmu-miR-1936, mmu-miR-1960, mmu-miR-687, mmu-miR-697

microRNA set: cellular lipid metabolic process
